# Aredia

Organism: Homo sapiens
Source: DSigDB
Evidence: text mining of abstracts

Genes named with it (7):
- CASP3 (caspase 3): PMID 21856057, 20594083, 20886653, 21424111, 20849994
- FES (FES proto-oncogene, tyrosine kinase): PMID 21931292, 24154548, 20298756, 22344249, 22344249, 21497677
- TCP1 (t-complex 1): PMID 24095226, 20376594, 22614111, 21161280, 23788687, 22730513
- CYREN (cell cycle regulator of NHEJ): PMID 21052656, 22588596, 24677824, 22802275, 20339868, 20376625
- PTH (parathyroid hormone): PMID 20229199, 21293106, 19859647, 20220332, 22614111, 23635416
- TNFSF11 (TNF superfamily member 11): PMID 23135176, 24314277, 20886653, 20849994, 23393600, 22432033
- BTF3P11 (basic transcription factor 3 pseudogene 11): PMID 21938481, 20886653, 23788687, 24014458, 22432033, 22432033
